Organism: Mus musculus
Source: miEAA, GO Annotations indirect mature

microRNAs (5):
- mmu-miR-340-5p
- mmu-miR-142a-5p
- mmu-miR-3062-5p
- mmu-miR-539-5p
- mmu-miR-741-3p

microRNA set: regulation of branching involved in ureteric bud morphogenesis (GO:0090189)
